GO term: kidney epithelium development
Species: Homo sapiens
Database: Gene Ontology annotations
Description: The process whose specific outcome is the progression of an epithelium in the kidney over time, from its formation to the mature structure. An epithelium is a tissue that covers the internal or external surfaces of an anatomical structure.
Identifier: GO:0072073
Parent terms: is a epithelium development; part of kidney development
Child terms with annotated genes: nephron epithelium development (79); renal vesicle development (10); mesonephric epithelium development (57); nephric duct development (9); metanephric epithelium development (20)
Aspect: biological process
Evidence codes: IEA electronic annotation; IMP mutant phenotype; ISS sequence or structural similarity

Genes annotated directly (3):
- KANK2 (KN motif and ankyrin repeat domains 2): involved in, IMP PMID:25961457
- PAX8 (paired box 8): involved in, IEA
- SALL1 (spalt like transcription factor 1): involved in, ISS

Further genes annotated to more specific terms (97):
UMOD, EDNRA, AQP11, CD24, IRX1, HEYL, HES5, HOXA11, SIX1, PTPRO, KIF26B, TACSTD2, CER1, SHH, PAX2, BMP2, LGR4, SMAD5, DLL1, ROBO2, FGFR2, FOXD1, BASP1, HNF1B, PROM1,
KLHL3, PODXL, TCF21, NOTCH2, CALB1, SMAD7, SOX8, KLF15, IRX2, HOXD11, SFRP1, SMAD2, SLC22A6, GREM1, PECAM1, HES1, HS3ST3B1, TGFB1, IQGAP1, SMO, NPNT, BMP7, MTSS1, TMEM59L, MEF2C,
SOX9, CRLF1, EDN1, OSR1, WNK4, ARG2, NOG, WNT7B, EPCAM, ACAT1, WT1, SDC4, TFAP2B, CD34, NOTCH1, FOXJ1, NPHS1, GPC3, PKD2, IRX3, GATA3, POU3F3, SMAD1, WNT11, JAG1,
AQP1, FOXC1, MAGI2, SIM1, MYO1E, PKD1, CAT, LHX1, SLIT2, FGF1, SIX2, FGF2, GDNF, SMAD6, MYC, HS3ST3A1, SLC22A1, NPHS2, SMAD3, BMPER, BMP4, CITED1
